# ZSCAN5A (zinc finger and SCAN domain containing 5A)

Organism: Homo sapiens
Source: ChEA3 tissue library, muscle
Content: genes co-expressed with the factor in samples of this tissue

Co-expressed genes (300):
BPIFB1, CATIP, GFRAL, KCNJ1, RP11-744K17.8, AP4S1, SMIM21, UBTFL11, TAT, RP11-567M21.3, LRRC36, ZNF566, TTPA, CCDC142, F9, TRIM73, ARHGAP11B, GSTA9P, FDXACB1, SLC9B1, RPS3P7, EXOC5P1, SDR16C5, CR1L, TMCC1P1,
KLHL35, CD80, TEFM, AC010522.1, PCMTD1P7, RP11-342F17.2, AC006427.2, H2BP2, RP11-347H15.2, MARK3P3, RP11-589N15.1, RP1-261G23.4, LONRF2P2, TRGV10, FRMD7, RP11-511I11.1, CTD-2349B8.1, RETN, DNAJB5P1, OR7E148P, CTD-2213F21.1, RP5-1132H15.3, VRK3, RP11-318A15.7, RP11-1K3.1,
VN2R19P, MSGN1, PRSS57, RP5-874C20.8, RP11-259P6.3, C9, AC018755.18, C16orf54, ZNF766, HBZ, RP5-875O13.7, LRRIQ3, CTD-3006G17.2, SYCP3, RFESD, AL358852.1, P2RY13, CAPSL, CTD-2245F17.3, FRMPD2B, ADGRE3, XXBAC-BPG248L24.12, RP11-475E11.9, P2RY12, PANO1,
SCNN1G, ZNF487, MAGIX, CCT6B, PMS2P2, AKNAD1, SEPTIN7P3, ZNF345, ACTR3C, C2CD4B, CYP2C8, TMEM156, AD000671.6, RYKP1, SCGN, DUSP19, RP11-74C1.2, RBM14-RBM4, SFXN5, RP11-203I2.2, HPCA, RP11-834C11.7, ANKUB1, RP11-1305N21.3, CHST8,
MYO3B, EPHA10, SFTPA1, CTD-2206N4.4, TSGA13, ZSCAN23, GYPB, AC083899.1, AC003002.4, RP11-490K7.4, THAP12P7, C19orf44, CD96, DNAJC17, FUT2BP, C8orf44-SGK3, CCDC134, ZIC4, CCDC90B, GUSBP3, LRRC37A9P, H1-12P, RP11-301M17.1, AGAP14P, FER1L5,
LRRD1, CEP83, RPS3AP12, HOXA10-HOXA9, RBAK-RBAKDN, CCDC83, PSG11, CYP2D7, SLC4A1AP, ALG14, RP1-169K13.3, ADGRF3, EFHB, MTCO1P11, IPCEF1, POU3F1, PGAM1P5, GYPA, C19orf81, FLACC1, RP11-174O3.3, MPLKIP, BET1, SRGAP3, OR7E13P,
ST8SIA1, EIF4E, SIAH3, AC008686.1, FOXD4L1, ZNF383, RP1L1, TEX56P, KDM4D, DNAI7, ZNF835, ARHGEF33, CCNB3, ACP7, ZC3H11B, ZC3H12D, GSTCD, CATSPERG, EPHX3, NPM1P14, RP11-342F17.1, CICP27, TPTE2P5, DRC8, FRMD1,
EML6, ZNF527, METTL6, ABCB5, RP11-169L17.3, ARHGAP19-SLIT1, RP11-15G8.1, PATL2, SMIM11B, GRIN3A, ZNF2, PMS2P7, RPP30, DBP, CTD-2554C21.1, VAV3, STRC, S100A12, SYP, RP11-729L2.2, LRRC37A3, NIFKP4, ZNF586, TRMT10A, IL23A,
LANCL3, ACSM3, ZNF843, SETMAR, CCDC38, CYB5D2, RASEF, H4C9, METTL15, LINC01347, ZNF26, CRPPA, SLC16A14, AC007906.1, ING5, MTRNR2L3, ZNF546, RBKS, ZCCHC8, AP3B2, TUBA5P, EFCAB11, HSH2D, RP11-111M22.2, ZNF667,
SLC52A1, SPECC1L-ADORA2A, METTL14, NEK8, H2BC6, DNTTIP2, LILRA2, RP11-270M14.1, PPP5D1P, NOX5, STEEP1, SLC38A6, SLC26A8, FAM227A, IYD, RNFT2, ZNF490, ATG10, SPATA7, BAGE2, CTD-2521M24.4, RP11-701H24.9, PXMP4, SIGLEC10, AGMO,
AHSP, SLC44A3-AS1, GALNTL6, INO80C, RP11-10O17.1, ZNF791, CETN3, ZNF793, C2orf81, SCUBE2, B9D1, KLHL6, RP11-455G16.1, SLC35E3, CTD-3092A11.1, HPGDS, SSTR2, SLC24A4, ANAPC15, RP11-515E23.1, CA5A, FAAP24, TMC4, CCDC163, HINFP,
C15orf40, RASGEF1B, SLC27A5, ZNF492, TPK1, SEMA4A, GRM3, RRN3P1, ZNF285, ZSCAN22, MRPL55, SLC13A5, MTCO1P25, UTS2B, FERRY3, OR7D2, TSPAN10, CHST12, TVP23A, MARVELD2, MTO1, ZNF394, COX18, TCF23, LRRC57
